Relations of Homo sapiens GRIA3 in curated interaction databases, through Pathway Commons

GRIA3 interacts with ADRB2 (BioGRID) [PMID 24561123]; ALG9 (IntAct/BioGRID) [PMID 28514442, 33961781]; ATF2 (BIND) [PMID 15546613]; CCPG1 (IntAct/BioGRID) [PMID 28514442, 33961781]; CLTCL1 (IntAct/BioGRID) [PMID 28514442, 33961781]; CREBBP (BioGRID) [PMID 32238831]; CTCF (BIND) [PMID 15669143]; DIPK1A (IntAct/BioGRID) [PMID 28514442, 33961781]; DLG4 (BioGRID) [PMID 16990550]; DNAJB9 (IntAct/BioGRID) [PMID 28514442, 33961781]; E2F1 (BIND) [PMID 11799066, 11799067]; E2F2 (BIND) [PMID 11799066]; E2F3 (BIND) [PMID 11799066]; E2F4 (BIND) [PMID 11799066, 11799067, 15525513, 15782160]; EIF2AK3 (IntAct/BioGRID) [PMID 28514442]; GLB1L2 (IntAct/BioGRID) [PMID 28514442, 33961781]; GLRB (IntAct/BioGRID) [PMID 28514442, 33961781]; GRIA1 (BioGRID) [PMID 12700243]; GRIA2 (IntAct/DIP/HPRD) [PMID 11931740, 14687553, 17989220]; GRIA4 (IntAct/BioGRID) [PMID 28514442, 33961781]; GRIP1 (BioGRID) [PMID 11891216]; GRIP2 (HPRD) [PMID 9768844]; GZMB (HPRD) [PMID 11160179]; H3-3A (BIND) [PMID 15669143]; H3-3B (BIND) [PMID 15669143].
GRIA3 interacts with HECTD4 (IntAct/BioGRID) [PMID 28514442, 33961781]; HLA-F (IntAct/BioGRID) [PMID 28514442, 33961781]; JUN (BIND) [PMID 15546613]; LMF2 (IntAct/BioGRID) [PMID 28514442, 33961781]; LYN (HPRD) [PMID 9892356]; METAP2 (IntAct/BioGRID) [PMID 28514442, 33961781]; MYCN (BioGRID) [PMID 35013218]; NSF (HPRD) [PMID 9697855]; PICK1 (BioGRID/HPRD) [PMID 10027300, 11891216]; POLR2A (BIND) [PMID 15899964]; PPFIA2 (HPRD) [PMID 11931740]; PPM1G (HPRD) [PMID 14663150]; PTPRF (HPRD) [PMID 11931740]; RBL1 (BIND) [PMID 11799066]; RBL2 (BIND) [PMID 11799066, 15525513]; SDCBP (BioGRID/HPRD) [PMID 11891216]; SEMA4F (IntAct/BioGRID) [PMID 28514442, 33961781]; SQSTM1 (HPRD) [PMID 19004011]; TAF1 (BIND) [PMID 15899964]; TMPPE (IntAct/BioGRID) [PMID 28514442, 33961781].